Organism: Mus musculus
Source: miEAA, NPInter mature

microRNAs (1):
- mmu-miR-541-5p

microRNA set: Dhcr24
